Disease: Ullrich congenital muscular dystrophy 1B
Species: Homo sapiens
Database: Rat Genome Database disease ontology annotations
Description: An Ullrich congenital muscular dystrophy characterized by generalized muscle weakness and striking hypermobility of distal joints in conjunction with variable contractures of more proximal joints and normal intelligence that has material basis in homozygous, compound heterozygous, or heterozygous mutation in the COL6A2 gene on chromosome 21q22.
Identifier: DOID:0060942
Synonyms: UCMD1B
Parent terms: is a Ullrich congenital muscular dystrophy
Evidence codes: IAGP association of genotype and phenotype

Genes annotated directly (1):
- COL6A2 (collagen type VI alpha 2 chain): IAGP from ClinVar; IAGP from OMIM; IAGP from ClinVar PMID:11381124; 2 more
